Disease: multiple cutaneous and mucosal venous malformations
Species: Mus musculus
Database: Alliance of Genome Resources disease annotations
Description: A vein disease that is characterized by multiple bluish cutaneous or mucosal venous lesions that has material basis in heterozygous mutation in the TEK gene on chromosome 9p21.
Identifier: DOID:0050792
Synonyms: cutaneomucosal venous malformation; mucocutaneous venous malformations; VMCM; VMCM1
Parent terms: is a autosomal dominant disease; is a arteriovenous malformation; is a skin disease; is a vein disease
Evidence codes: IEA electronic annotation

Associated genes (1):
- Tek (TEK receptor tyrosine kinase): implicated via orthology, IEA based on TEK (Hsa)
